Disease: 3-methylglutaconic aciduria type 7a
Species: Mus musculus
Database: Alliance of Genome Resources disease annotations
Description: A 3-methylglutaconic aciduria that is characterized primarily by increased levels of 3-methylglutaconic acid (3-MGA) associated with variable neurologic deficits and neutropenia and that has material basis in heterozygous dominant-negative mutation in the CLPB gene on chromosome 11q13.4.
Identifier: DOID:0081133
Synonyms: 3-methylglutaconic aciduria, type VIIA; 3-methylglutaconic aciduria type VIIA, autosomal dominant; MGCA7A
Parent terms: is a autosomal dominant disease; is a 3-methylglutaconic aciduria type 7
Evidence codes: IEA electronic annotation

Associated genes (1):
- Clpb (ClpB caseinolytic peptidase B): implicated via orthology, IEA based on CLPB (Hsa)
